# GOBP_NEGATIVE_REGULATION_OF_BLOOD_CIRCULATION

Organism: Homo sapiens
Source: MSigDB 2026.2.Hs, GO biological process

negative regulation of blood circulation

Members (24):
ADCY10, ADRB3, AGER, AGTR2, APP, ATP1A2, BIN1, FKBP1B, GJD3, GRK2, MIR208A, MIR26A1, MIR30E, NPFF, PDE4D, PIK3CG, PLN, RNLS, SPTBN4, SPX, SRI, TAC1, TNF, ZC3H12A

Exact source: GO:1903523
